# Leiomyomatosis familial

Organism: Homo sapiens
Source: Enrichr library Rare Diseases GeneRIF Gene Lists
Set type: genes associated with a disease
Resource: https://www.ncbi.nlm.nih.gov/gene/about-generif

Genes (9):
COL4A5, COL4A6, COMT, FH, PDGFC, PRKAB1, RGS7, SDHB, TP53
